calcium-mediated signaling (GO:0019722)
Caenorhabditis elegans, WormEnrichr library Coexpression Predicted GO Biological Process 2018

Set type: genes predicted for the term from their co-expression with genes already linked to it

Genes (200):
aat-5, abts-3, acr-19, acy-1, acy-2, aex-3, aex-6, amt-2, amt-3, avr-14, bug-1, C01C4.3, cab-1, cal-2, cal-4, camt-1, casy-1, cat-1, ccb-1, cdk-14, cdka-1, cdkl-1, ceh-18, cex-2, cfi-1,
cha-1, cho-1, cka-2, ckk-1, ckr-2, clip-1, cmk-1, cpna-5, cpx-1, daf-37, dgk-1, dlk-1, dop-1, dop-2, dop-3, dop-5, dop-6, dyc-1, eat-4, egl-19, egl-21, egl-23, egl-47, egl-8, F10E7.9,
F21D12.3, F54C9.7, flp-1, flp-11, flp-16, flp-18, flp-21, flp-22, flp-7, flp-9, frm-3, gar-1, gar-2, gar-3, gbb-1, gbb-2, glc-3, glc-4, glr-5, gnrr-4, gpa-14, gpa-2, gpa-3, gpa-7, gpc-1,
gpcp-1, hif-1, ida-1, ins-1, ins-17, ins-18, irk-1, jnk-1, jph-1, jun-1, K09E9.4, kcc-2, kcnl-2, kin-1, kin-2, kin-29, klu-1, klu-2, kvs-1, lgc-30, lgc-38, lgc-39, lgc-41, lgc-46, lgc-50,
lgc-55, lgc-56, lgc-57, lgc-58, lite-1, lron-14, M03C11.1, madd-4, marc-5, mec-1, mec-2, mef-2, mgl-3, mps-1, nac-3, nca-2, ncx-4, nlp-1, nlp-14, nlp-7, npr-1, npr-16, npr-18, npr-27, npr-3,
odr-2, olrn-1, pag-3, pde-1, pde-3, pde-4, pdfr-1, plc-1, ptl-1, pxl-1, qui-1, rab-3, rab-37, ras-1, rbf-1, rga-6, rgs-3, ric-4, sad-1, saeg-1, sbt-1, sem-4, ser-2, ser-4, ser-7,
slo-2, snf-11, sng-1, snn-1, snt-1, snt-3, snt-4, snt-5, snt-7, sod-4, sol-1, stn-1, svh-5, syd-1, tag-180, tax-6, tbc-16, tmc-1, tom-1, tpa-1, trk-1, trp-1, twk-17, twk-23, twk-29,
twk-43, twk-7, tyra-2, tyra-3, ubc-17, unc-10, unc-103, unc-104, unc-13, unc-14, unc-17, unc-18, unc-2, unc-36, unc-41, unc-43, unc-47, unc-49, unc-58, unc-7, unc-77, unc-79, unc-80, unc-9, unc-96
